Organism: Danio rerio
Source: FishEnrichr library GO Biological Process 2018
Set type: genes annotated to a Gene Ontology biological process

Genes (15):
- sox4b (SRY-box transcription factor 4b)
- foxc1a (forkhead box C1a)
- phactr4a (phosphatase and actin regulator 4a)
- sox11a (SRY-box transcription factor 11a)
- sox4a (SRY-box transcription factor 4a)
- sox11b (SRY-box transcription factor 11b)
- sfrp5 (secreted frizzled-related protein 5)
- phactr4b (phosphatase and actin regulator 4b)
- pitx2 (paired-like homeodomain 2)
- vax2 (ventral anterior homeobox 2)
- lmx1bb (LIM homeobox transcription factor 1, beta b)
- tln1 (talin 1)
- lmx1ba (LIM homeobox transcription factor 1, beta a)
- sfrp1a (secreted frizzled-related protein 1a)
- vax1 (ventral anterior homeobox 1)

Gene list: closure of optic fissure (GO:0061386)
